# NADPH-hemoprotein reductase activity

Organism: Canis lupus familiaris
Source: Gene Ontology annotations
Aspect: molecular function
Evidence codes: IBA biological aspect of ancestor; IEA electronic annotation

Catalysis of the reaction: NADPH + H+ + n oxidized hemoprotein = NADP+ + n reduced hemoprotein.

Genes annotated directly (3):
- MTRR (5-methyltetrahydrofolate-homocysteine methyltransferase reductase): enables, IEA
- NDOR1 (NADPH dependent diflavin oxidoreductase 1): enables, IEA
- POR (cytochrome p450 oxidoreductase): enables, IEA; IBA

Identifier: GO:0003958
Synonyms: NADPH-ferrihemoprotein reductase activity; NADPH:cytochrome c reductase activity; NADPH:cytochrome P450 reductase activity
Parent terms: is a oxidoreductase activity, acting on NAD(P)H, heme protein as acceptor
